# Human rhinovirus B83 2C

Organism: Homo sapiens
Source: Enrichr library Virus-Host PPI P-HIPSTer 2020
Set type: human proteins that interact, or are predicted to interact, with a virus or viral protein
Resource: http://phipster.org/

Genes (21):
ARRB2 ATM BRCA1 CFTR FN1 GRB2 SFN SRC STAT1 STAT3 TAP2 TERF1 TERF2 TK1 VCP YWHAB YWHAE YWHAG YWHAH YWHAQ YWHAZ
